# Hematopoietic Stem Cell Differentiation

Organism: Homo sapiens
Source: miEAA, miRPathDB WikiPathways mature

microRNAs (15):
hsa-miR-101-3p, hsa-miR-204-5p, hsa-miR-452-5p, hsa-miR-449a, hsa-miR-146a-5p, hsa-miR-34c-5p, hsa-miR-139-5p, hsa-miR-9-5p, hsa-miR-34a-5p, hsa-miR-6853-5p, hsa-miR-223-3p, hsa-miR-133b, hsa-miR-184, hsa-miR-155-5p, hsa-miR-5581-3p
